Organism: Rattus norvegicus
Source: Alliance of Genome Resources disease annotations
Evidence codes: IEA electronic annotation

Associated genes (1):
- Hcn1 (hyperpolarization-activated cyclic nucleotide-gated potassium channel 1): implicated via orthology, IEA based on HCN1 (Hsa)

Disease: developmental and epileptic encephalopathy 24
A developmental and epileptic encephalopathy characterized by onset in infancy of refactory seizures, severely impaired global development, intellectual disability, and behavioral abnormalities that has material basis in heterozygous mutation in the HCN1 gene on chromosome 5p12.
Identifier: DOID:0080429
Synonyms: DEE24; early infantile epileptic encephalopathy 24; EIEE24
Parent terms: is a early infantile epileptic encephalopathy; is a autosomal dominant disease; is a developmental and epileptic encephalopathy
